Haspin (histone H3 associated protein kinase)
Homo sapiens, KEA3, NetworKIN library

Content: substrates predicted by NetworKIN

Predicted substrates (13):
AURKB, CCNG2, DYRK2, HASPIN, HERC1, KCNJ11, KIF11, KIF2C, PLK1, RCC2, SGO1, TAF3, USP16
